Organism: Schizosaccharomyces pombe
Source: PomBase single-locus phenotype annotations

Genes whose perturbation gives this phenotype (1):
- gtb1 (gamma-tubulin): gtb1-93 (amino_acid_mutation, Not assayed or wild type, cell growth assay) PMID:10749926

Phenotype: long astral microtubules
A physical cellular phenotype observed in the vegetative growth phase of the life cycle in which cells form astral microtubules that are longer than normal.
Identifier: FYPO:0004612
Synonyms: elongated astral microtubules; long astral microtubules during vegetative growth; long cytoplasmic astral microtubules
Parent terms: is a long cytoplasmic microtubules
Child terms with annotated genes: long astral microtubules during mitotic anaphase A (1)
